# ZNF589 (zinc finger protein 589)

Organism: Homo sapiens
Source: ChEA3 tissue library, urinary
Content: genes co-expressed with the factor in samples of this tissue

Co-expressed genes (300):
KIF5A, CHEK2, NR6A1, FANCD2, ORC2, ADD2, WDR12, DNA2, CCDC138, CAMKV, GPR63, MTARC1, PPM1E, AUNIP, NEU3, NUP43, TEX10, TTF2, ZRANB3, RND2, TBC1D31, ELP2, G2E3, MTREX, CNOT10,
XPO1, CHEK1, ZGRF1, CA14, EXOSC2, SYCP2L, GDPD1, ZSCAN12, MRPS27, GSTCD, CPSF2, HELLS, GMPS, COA7, PTBP2, FASTKD1, ACVR2B, PTCD3, ZNF215, EXOSC9, ZFP42, ZNF398, CDC7, WDCP, MCM8,
NDUFAF7, NUP35, TMEM108, MTBP, DPH5, MPHOSPH9, GINS1, WDHD1, MRPL30, GINS4, KLHL23, NLN, STK26, PAICS, PPP1CC, BLM, ZNF346, PAXIP1, VASH2, CCDC77, SRBD1, POLR3G, GTF2H2, GTF3C3, PCYT1B,
PRDM14, RBBP4, ZIC3, TRIM71, TDP1, S100PBP, WDR75, SLC25A21, ADAT2, CRIPTO3, SASS6, POLG2, CENPH, ARHGEF39, BUB1B, ZNF391, TMEM121B, ZSCAN10, MSH2, NAA25, DCAF16, USP44, SUV39H2, TERF1, DIS3L,
DFFA, LARS1, DNMT3B, NELL2, AIRIM, VRK1, MSH6, POLQ, THUMPD2, MEIOC, MYOZ3, SLC27A6, CALN1, RAB39B, KNOP1, QTRT2, POLA1, BUB3, ZKSCAN5, HBS1L, SLC16A1, CRIPTO, ZIC2, METTL16, DBF4B,
MTA3, ZYG11A, POLR2D, LIG3, RPUSD3, SOX2, ALG6, SCO1, ZNF714, SCML2, PASK, VRTN, POLE2, GABRB3, SALL2, WDR76, GNAL, ZNF620, PARPBP, CNTNAP2, RBM26, FIRRM, GYG2, CCDC150, PPAT,
NEK4, SIMC1, LIN28A, NASP, ATL2, AMD1, WDR17, UTP6, SF3B3, OTX2, NAA15, ARHGAP19, MTX3, UTP15, PYDC1, TEX15, SLC7A3, PMS1, CTH, GUF1, NVL, COG2, RAD18, ANAPC7, CCNB1IP1,
CHRNA3, RPUSD4, ZNF678, CNMD, PHF6, FAM169A, METTL3, EMC3-AS1, L1TD1, MYSM1, RP11-640N20.6, RFC3, UCMA, CECR2, MATR3, BRIP1, CENPK, KHDC4, ANAPC1, IPO9, GET1P1, ORC1, LRRC34, KIF5C, LRAT,
LIN28B, GLB1L3, DDX18, TXLNG, RFT1, SRSF10, SMYD4, UBE3D, BEND4, TRAIP, IGSF1, MMS22L, DDX55, NUP155, XPO5, MAD2L1, C1orf94, ZNF619, TUNAR, ARID3B, KNTC1, RAD54B, DPPA4, POU5F1, EARS2,
ZDHHC22, CTPS2, ZNF738, NUP88, HNRNPA1, XRCC2, NUP160, LINC02210, SYT6, SGO1, FGFBP3, CDCA7, PSMD6, GLMN, EXOSC8, PRIM1, DDX11, QRSL1, POLA2, NUP133, ARIH2, SEPTIN3, INTS7, SUPV3L1, NTPCR,
UMPS, EDRF1, WDR62, PRPF3, AASS, HES3, TRIM65, CHRNA5, FBXO5, RPL39L, GPRASP3, NKX1-2, FANCM, GUCA1A, THAP9, IQCB1, ATCAY, RIMS3, POLR3A, TLCD3B, YARS1, CENPP, HAUS6, ZMYM1, TAF4B,
SMU1, OTUD3, ALG13, HAUS3, TTLL4, ZNF530, ZFAND4, CEBPZ, FBXO22, FOXI3, RPRD1A, ZBTB24, FEZF1, SNRNP48, RFC4, NLGN4X, ZBTB39, SRSF1, FAM216A, CYP2A13, HNRNPU, RAVER2, KBTBD8, MCM10, TRIM36
